Gene list: Oculopharyngeal muscular dystrophy
Species: Homo sapiens
Database: Enrichr library Rare Diseases GeneRIF ARCHS4 Predictions
Set type: genes associated with a disease
Resource: https://www.ncbi.nlm.nih.gov/gene/about-generif

Genes (200):
ABCE1, AFG3L2, AHCY, ARHGAP11A, ATIC, BMS1, BUB1, BUB1B, CAD, CAPRIN1, CARM1, CBX3, CCAR2, CCNA2, CCT2, CCT3, CCT4, CCT5, CCT6A, CCT7, CCT8, CDC20, CDC25A, CDC6, CDCA5,
CHD4, CKAP5, CSE1L, CSNK2A1, CTPS1, DDX21, DHFR, DHX15, DHX9, EEF1A1, EEF1G, EIF3A, EIF3B, EIF4B, ENO1, ETF1, FANCI, FEN1, FKBP4, FUBP1, FUBP3, FUS, FXR1, G3BP1, G3BP2,
GAPDH, GART, GMPS, GOT2, GTF2I, HEATR1, HMGB3, HMGN1, HNRNPA0, HNRNPA1, HNRNPA2B1, HNRNPA3, HNRNPAB, HNRNPC, HNRNPD, HNRNPDL, HNRNPF, HNRNPH3, HNRNPK, HNRNPL, HNRNPM, HNRNPR, HNRNPU, HSP90AB1, HSPA8,
HSPA9, HSPD1, IARS1, IGF2BP1, ILF2, ILF3, IMPDH2, INCENP, IPO5, IPO7, KDM1A, KHDRBS1, KHSRP, KIF20A, KIF2C, KIFC1, KPNB1, L1TD1, LARP1, LARS1, LDHB, LIN28A, LMNB1, LMNB2, LRPPRC,
LSM14A, MAD2L1, MCM2, MCM3, MCM4, MCM7, MDC1, MSH2, MTHFD1, MTHFD2, NAA50, NAP1L1, NASP, NCAPD2, NCAPG, NCAPG2, NDC1, NOLC1, NONO, NOP14, NPM1, NUCLEOLIN, NUDT21, NUP153, NUP188,
NUP205, PA2G4, PABPC1, PABPC4, PAICS, PARP1, PDCD11, PGAM1, PHC1, PPAT, PPM1G, PPP1CC, PRKDC, PRMT5, PRPF8, PSAT1, PSIP1, PTBP1, PTGES3, RAN, RBM12, RCC1, RCC2, RFC3, RPL4,
RPLP0, RRM1, RRP1B, SAE1, SAFB, SEPHS1, SERBP1, SFPQ, SLC16A1, SMARCA5, SMARCC1, SMARCD1, SMC1A, SMC4, SNRNP200, SPAG5, SRSF1, SSB, SSRP1, STIP1, SUPT16H, SYNCRIP, TAF15, TCF3, TEAD2,
TFAM, TMPO, TOMM20, TPX2, TRAP1, TRIM28, TRIM71, TSR1, TUBA1B, TUBB, U2AF2, UBA2, UBFD1, UBTF, UNG, VCP, WDHD1, WDR5, XPO1, XPO5, XPOT, XRCC5, XRCC6, YBX1, ZBTB12
